hsa-miR-572
Homo sapiens, Harmonizome dataset MiRTarBase microRNA Targets

microRNA 572. microRNAs (miRNAs) are short (20-24 nt) non-coding RNAs that are involved in post-transcriptional regulation of gene expression in multicellular organisms by affecting both the stability and translation of mRNAs. miRNAs are transcribed by RNA polymerase II as part of capped and polyadenylated primary transcripts (pri-miRNAs) that can be either protein-coding or non-coding. The primary transcript is cleaved by the Drosha ribonuclease III enzyme to produce an approximately 70-nt stem-loop precursor miRNA (pre-miRNA), which is further cleaved by the cytoplasmic Dicer ribonuclease to generate the mature miRNA and antisense miRNA star (miRNA*) products. The mature miRNA is incorporated into a RNA-induced silencing complex (RISC), which recognizes target mRNAs through imperfect base pairing with the miRNA and most commonly results in translational inhibition or destabilization of the target mRNA. The RefSeq represents the predicted microRNA stem-loop. [provided by RefSeq, Sep 2009] (NCBI Entrez Gene Database, 693157)

Link: http://mirtarbase.mbc.nctu.edu.tw/php/detail.php?mirtid=MIRT000581
Set type: microRNA
Association: target gene-microRNA associations from low-throughput or high-throughput microRNA targeting studies
Measurement: association by data aggregation

Genes (1):
CDKN1A
